Organism: Mus musculus
Source: Gene Ontology annotations
Aspect: biological process
Evidence codes: IMP mutant phenotype

Genes annotated directly (1):
- Arrdc3 (arrestin domain containing 3): acts upstream of or within, IMP (negatively regulates heat generation) PMID:21982743

GO term: negative regulation of heat generation
Any process that stops, prevents, or reduces the rate or extent of heat generation.
Identifier: GO:0031651
Synonyms: down regulation of heat generation; down-regulation of heat generation; downregulation of heat generation
Parent terms: is a regulation of heat generation; is a negative regulation of multicellular organismal process
Regulates: negatively regulates heat generation
